CTCF_WERI-Rb-1_hg19_2 (part 2 of 3)
Homo sapiens, Harmonizome dataset ENCODE Transcription Factor Binding Site Profiles

Set type: transcription factor binding site profile
Association: gene-transcription factor binding site profile associations by binding of transcription factor near transcription start site of gene in cell line
Measurement: transcription factor DNA-binding by ChIP-seq

Genes, continued:
LONRF2, BAALC, H4C16, RBM24, NRTN, ITM2C, RTKN, NPPC, MB, PRSS12, NUAK2, DLX3, PIK3AP1, ADSS1, C14orf180, FBXO7, TDRD5, GHR, PTGS2, LRATD2, BCL11B, MOB3A, CTCFL, HNRNPU, EGR1,
TUFT1, LSM4, CRMP1, DIO3, TEX30, PGS1, TMEM205, FNDC8, DHX8, PRPF18, NHERF2, CES3, CENPS-CORT, GJB2, KRTAP10-4, ESRRA, GPR155, CSNK1G1, CDH24, USO1, PKNOX2, PPP1R12A, TNS2, MVB12A, TALDO1,
SGMS1, CBX2, ZNF174, PPIB, MFN1, POFUT1, SULT1A2, VIPAS39, RASSF8, SHISAL1, RASGRP2, RALB, SYNE2, SIRT5, BIK, BAK1, SARS2, MIR3907, ZACN, GNAT1, SMCP, PRDM8, MIR9-1, ARMH3, LZIC,
PRR14L, NHLRC1, PCSK4, ZNF75A, GPR88, UCK2, CCDC71L, RAB21, ATP5ME, CCNT2, CCDC144NL, SBK2, POU2F2, SH2D6, EGFEM1P, TFF1, CUTC, NEK5, SEMA4C, MACROD1, RPP30, PLCE1, SLC11A2, DHODH, RBM4B,
C4orf46, VPS8, C1RL-AS1, COX14, LINC02210, ORC1, MIR142, TEDC1, TMEM120B, MND1, LENG1, DIPK2A, C11orf24, SLC35B4, DYNC2I1, PPP5C, SFI1, DDX31, SYN1, NAPB, PATZ1, MROH8, GPATCH4, ZNF343, CCDC159,
KIAA1549L, ALKBH8, UTP6, PRDM14, CDK14, MIR153-1, GCFC2, ICA1L, EPHA2, SPO11, CASTOR3P, IDH1, NUBP2, FGF9, PSMD13, FLJ45513, COBLL1, C1QTNF1, CNNM2, FAM117A, IRX4, PPM1H, RBIS, FBXO34, MIR4678,
MICAL3, VWCE, GLIPR1L2, SS18L1, ZFP64, TIGD2, SELENOM, TMEM131L, EIF3J, GIPC3, SLC39A14, GPRIN1, EIF2AK2, ZXDB, UGT2B15, PREP, UMODL1-AS1, XXYLT1, PEX26, RABGGTA, NPR3, SNX13, FANCL, EEF1AKMT1, B3GLCT,
GH2, LOC100190940, SRPK2, TMEM255B, DPP7, CCDC144A, GYG1, CITED2, PRKCG, TDP2, COX15, NMU, MIR1281, RGMB, ATP5F1E, SSNA1, KISS1R, LACTB2, LINC00324, SCNN1G, MIR191, CPXM1, RBM4, KCNH8, PI4K2B,
FAM216A, SETD6, RINT1, STK32A, B3GALNT1, OSGIN2, PLEKHG1, DCTN1, APCS, RYR2, GLIPR1L1, CHCHD6, AHSA2P, TRPC4, GUCY1A2, ZNF618, AOC2, LOC100289561, METTL6, CYP2U1, PALD1, PNPLA3, RFK, SEPTIN11, MSANTD2,
DNPH1, EPN2, SLC35B1, PHTF2, SNX9, KCNA1, VTN, ALCAM, PLAGL2, ZCCHC9, GFM2, CUL4A, TSPEAR, FDXACB1, EFR3B, LANCL2, ATP6V1G2, BICRAL, UNC93B1, RABGEF1, KCNK6, BMPR1B, LOC100506368, MTHFD1L, SLC26A11,
OMA1, ARHGAP29, SPAG8, TMEM41A, ODC1, LINC00574, HGSNAT, TMEM179B, NFATC4, CCT2, RPS6KA5, PXDC1, EVI5L, COL12A1, ATRNL1, GLTPD2, CDKN2B, AP1G2, TRAPPC2L, LAMA3, IMPDH2, TBC1D3F, GPR55, FAM149B1, TRHDE,
DENND2C, IFIH1, MIR601, ATP13A1, UVSSA, APOBEC1, GALNT11, MIR1915HG, SMIM7, C1QL3, DAD1, PCDH17, IDE, SLC46A1, CRHR2, WDR25, ZNF555, FLVCR1-DT, RAP2C, CEMIP2, BHLHE40, RHOC, SPOCD1, RTL8A, IL1RAP,
UBFD1, CSH2, CCDC144CP, ZNF346, SCARA5, CDKN1C, COPS5, EPCAM, KLHL26, HSPD1, HIPK3, TTC9B, ARL2-SNX15, LOC90784, POLR2I, PSME4, AFAP1L2, H2BC21, LOC286190, NKIRAS1, SRM, DUSP18, CAV1, JADE1, SH3RF3,
POLQ, NPHP3-AS1, ABHD5, FYN, RAET1G, NAPA, PRDX3, DEK, MIR202, RPS19, PLBD2, NR2C1, COLGALT2, SNORD15A, NKX2-5, SLC25A51, ZNF212, ARSJ, ATAD2B, PWWP2B, RAD54B, LOC100505658, CCL16, YDJC, ATP5MC2,
ZNF697, DCLK2, USP53, NOL3, LOC256880, EIF2A, LAMB2, GRB14, PTDSS2, AK3, DPYSL5, NANOS2, POLR1G, METTL5, SFRP4, SDC2, LIMCH1, RAB12, RNPEP, FIMP1, SNRK, SOFU1, SLC25A1, ZNF670, DGAT2,
FAM66B, RGL2, MGLL, RASSF7, XRCC6, POLR1D, LRRC37A3, ELOVL7, DNMT3B, MIR1322, CHN2, NQO2, RSKR, GGTA1P, CLTA, MLLT10P1, PRR23B, ZDHHC8BP, ZNF584, DLG5, GPR37L1, PCGF1, HIP1R, YAF2, TPD52L1,
NBR2, FOXO3, NELFA, ZFC3H1, HSD17B1, TAFA2, ATXN1, CNTNAP4, KLHL3, SMNDC1, PPP1R37, ASCL2, SEC24B, NCDN, QSOX1, RAB34, SLC37A1, NOA1, TDRD12, NOL11, KANSL2, MIR27A, NCOA4, MIR662, SLFNL1,
SLTM, ZNF19, IZUMO4, EMX2OS, ITFG2, MFSD11, C9orf78, KLF16, SARM1, KCNT1, MIEN1, ANGEL1, H1-2, TMEM106B, MIR4687, SYDE2, CCDC97, LOC100133286, AGAP3, DNAJB14, GSAP, TMEM229B, MED11, KHSRP, TLE1,
KIF22, SHOC2, EP400, SV2B, UNC13A, DNMBP, MYL12A, ASF1A, SLC18A1, DYNC1LI2, ANKRD2, PRKCQ, TMEM65, WDR89, TMEM150C, PDZD8, LRRC4C, ZFYVE28, ZNF322, DDX18, KDF1, CPNE4, EPB41L4B, EID2, FGF8,
SMYD5, ZNF592, SCO1, CEMIP, AURKAIP1, AIP, CREBBP, IMMT, CCDC18, TTC39B, DOCK6, CYP20A1, FNBP1, MAPK1IP1L, NKAPD1, SFR1, STAG3L2, LIAT1, FAM89A, PSMG3, SLC39A1, ZFTA, ZNF140, TANGO6, FADS6,
NIPAL1, SNHG12, ZNF184, RAB3A, ATG16L2, TEN1-CDK3, LIX1, FAM162B, DHRS7, UBXN4, UBTF, RPP25L, JAK2, TGDS, LOC100132891, IGFBP3, RTL9, OVCA2, KHNYN, NMNAT1, PLCL2, LOC642846, EIF3G, ASTN2, IL7,
ZNF544, MED17, TRMT10A, ZBED3, FEM1B, CYP26A1, QTMAN, ACTL9, TMEM245, BYSL, RAB24, UTP15, PCDHGB1, ZNF502, AIF1L, SEC31B, SURF1, NIT1, LOC283194, NADK2, MIR375, FBXO48, MLF2, FJX1, PCDHA4,
FOXA1, ANKRD18DP, OTUD4, SDK1, TSC22D3, SNRPG, ZDHHC1, BMP1, ERBIN, AZI2, EDEM2, TXNDC12, CHEK2, RPL32P3, DNAJA2, GGA1, MIR1306, GRP, CEBPB, TOMM5, MIR1226, CDC34, LOC728392, ECSIT, CLSPN,
NDUFAF6, GPR142, MAGEB2, PURA, RPSA, KGD4, ZFP3, APLP2, LYRM2, FNIP1, ID2, MRPL17, DDX5, BCAS4, GABBR2, HNRNPUL1, TRAPPC6A, NR5A1, ZCCHC4, TMSB10, GNAS, VAMP4, BHMT, RADIL, DPYSL3,
NTRK1, BICDL3P, ALDH5A1, RUFY2, POLR2D, MIR449C, CFAP100, MIR3935, HS3ST3B1, FAM225B, IRF3, GPM6A, RNU12, POLR3A, NTAQ1, CDCA4, TRA2B, ENOX1, SYS1, MRM3, ANKRD10, COL9A2, LUC7L2, IRX2, SVIP,
FADS3, RCAN2, PILRA, FGFR2, TLX1NB, DYSF, SLC30A9, NFKBIE, WNT11, ORC6, ACTA2, PPP3CA-DT, LENG9, ASCL4, HACE1, EIF3F, IDH3G, TPR, MIR3618, KRTAP10-6, NFKBIL1, SPMIP8, SORCS1, UBOX5, TEKT4P2,
COL14A1, ZW10, KCTD6, TMEM74, MDGA1, ANKRD36, SSR4, CAB39L, COX6A1, MIR615, MIR675, LYPD6B, CUX2, EIF1, FAM78A, GPRC5A, SEMA3F, RGS6, MIR661, MIR19A, ALKBH4, SEL1L3, QPCTL, XRCC5, NAA20,
NRN1, HEYL, MACF1, GPR135, CCDC175, SH3BGR, GUCY2D, FGF14-IT1, APBA1, BAX, SBF1, FTCDNL1, TRIM58, MISO1, MBLAC2, WDR45B, MYCBP2, MYG1, ZNF788P, UNC79, POU3F2, STIM1, ZNF250, RELT, PRSS23,
BRD7, PTPRG, TOMM40L, GTPBP10, POC1B, HECW2, POGLUT2, LTBP1, PPY, DNAJB2, ABHD14A, SHANK2, COG1, FAS-AS1, FLRT3, CHD3, RCOR1, SMIM8, IGFBP5, ZNF560, S100A4, RBP3, HDGFL3, EVC, OXT,
TMOD1, DPP9, AKT1, FLJ16779, WNT2B, SNORA71E, PKHD1L1, BEND6, EPHA6, ARRB2, ST8SIA1, DCC, XIRP1, AK4, FLT4, HFM1, NLRX1, DNASE1, TFIP11, IRF1, MRPL36, ERI2, C1QBP, SEMA5A, SRRM4,
ZSCAN12P1, CNTNAP1, MIR4739, KCNK12, ZC3H7A, SLC30A1, SLC25A38, GAPDH, EFHD1, CUEDC2, SSTR1, ABCC4, SMARCC2, THAP8, MIR3613, CABLES2, FGFBP2, CCL8, ZNF7, DUSP13B, C1QB, SGPP1, MSH2, FZD4, PTCD2,
EOMES, SNAP91, MNMIP1, LHFPL6, SDHA, CEP20, MORC4, CEP95, XTBD1, GPM6B, MATCAP1, PRKCZ, MAIP1, KCTD19, TTLL4, FST, MRPL10, SNORD115-20, AP4E1, MAP3K14, FMN2, CENPL, CHST15, TRAM1L1, BCO2,
TMPRSS13, PCDHB17P, MIR4761, ANKLE2, IFIT5, ZBED11, FAM156A, INSYN2A, COL2A1, SLC28A1, MEGF11, SLC14A2, PCM1, ASB6, MIR548W, TPBG, PAX2, MAP4K3, TRAM1, ADAM12, HEATR3, EVA1C, CREB1, KRTCAP2, TMEM141,
HMGN2, ANTXR2, HAUS8, KRTAP7-1, CYC1, THEM6, PDIA3, ZBTB7C, FYTTD1, PDK2, CDC40, NSG1, ZNF620, CNDP2, SLC52A3, NEK7, PYM1, MRPL34, MYO1B, LCN2, SLITRK5, CSHL1, MTVR2, FANCF, SYNJ2,
SSTR5, FAM66C, PRKAB2, NKX6-1, CPED1, STAT6, CAPN5, ROBO3, RNF24, ZIK1, CRYAA, ABTB2, SEC24B-AS1, CTTNBP2NL, ANAPC10, GJC3, MAGEA8, AMACR, SH3GLB2, AGBL5, MIR4647, CD276, ZNF417, NBN, VCF1,
SPRTN, NPAT, HOXB5, DPY19L1, ARHGAP26, FBXO16, DCLRE1B, HDHD2, ZNF746, ZNRF2, DDX21, ENPP1, CEP104, METTL8, ADORA2B, GTF2E2, CNPY3, SYT17, SH3PXD2A, PSG8, INSM2, OXTR, MIR3158-2, FADS2, RGS7BP,
CLEC12B, AKAP8, MYO7A, ALOXE3, PHC1, ATP6V1C2, NANOS1, EFNA4, COX8C, COX11, MAPK4, PPP2R5A, MED20, LCE1F, LIPG, COPZ1, KIAA1549, KRABD5, BDH2, BTBD17, MET, PEX5, MYL6B, MBTPS2, MAP4K5,
SPATA2L, LINGO1, DPP8, SERPINB1, MIR188, PTF1A, CLDN2, SRP54, ODAD3, CLIP1, DEFB121, GPRC5B, TST, TNFRSF11A, FIGLA, PUM2, ATOSA, DFFB, GPAT3, EIF5B, TUFM, TMEM132C, GFUS, LRP5L, KLHDC9,
SLC35A5, P4HA2, FLJ33534, TRIM14, SPATS2, CUTA, OSCP1, NME4, MELTF-AS1, CDC26, UCHL3, MARCHF1, SPDL1, H6PD, MIR449A, CHAF1A, ITPR2, PRPF6, LRFN2, RANBP1, CTNNA2, MIR589, FAM53B, ATP9B, CYP26B1,
SPRED1, SSX2IP, HDAC9, HTT-AS, MARCKS, LOC93622, G0S2, ANKRD20A3P, SLC25A23, RPS26, TUBA1B, MAP3K5, LOC284395, LOC150935, CDIPT, PCDHGB6, KDM7A, XKR4, PCSK5, AP1S2, ONECUT1, SLC6A2, RNF34, FECH, TRADD,
GPAT4, MIS18BP1, PTMA, HDHD5, DGKA, CPLX1, SPIDR, PGRMC2, USP43, TESC, GXYLT1, MALL, PXT1, LOC63930, ZNHIT2, MRPS11, LMBR1, SNORA44, BRAP, MTMR9, USP48, MRPL54, GPRASP2, HCG18, RPP14,
PLOD3, PRMT8, HHEX, NUP85, GLRX3, RHOT1, RSRC1, LRRN4, MRPL39, FMC1, HPCAL1, SOST, ACP1, KRTAP5-10, DNAAF3, HDAC2, KCNQ5, ZSCAN20, VAV2, BICD2, SLC35E4, BRCA1, ABCA3, ALG5, AMT,
SERTAD1, ATIC, CLUHP3, RTRAF, CACNG7, TMED1, FAM171A2, SLC37A2, SLC5A11, SEPTIN2, LRRC34, MAF, IRF2, SLC30A10, LRRFIP1, BLTP2, SNORD115-48, EPHA10, RBM46, BAG2, CD160, JTB, BRPF3, EEF1AKMT2, BIRC7,
EPCIP-AS1, BEX5, COMMD2, RPL7L1, SARAF, GLRA2, PIK3CA, TSSC4, PHF19, LRRC24, FAM241B, TPST1, SERPINA7, ADCK2, ZMYM3, PTPRU, SLC24A1, BRI3BP, NICOL1, RTN4, ZNF703, GABRG3, HECTD2, LINC00160, C1orf50,
ROM1, STON1-GTF2A1L, SHD, NAXE, HECTD1, SLC2A11, EGLN2, SNX15, NDUFA13, IL10RA, ABCA17P, GOSR1, RBM34, H1-10-AS1, NXN, GGNBP1, YLPM1, LOC100130093, TRPC3, ATMIN, SOD2, AHSG, LRRC2, CHD1L, TSLIG3A,
RAPGEF6, GEMIN4, INHA, CADM1, HYPK, UGT8, YME1L1, MIR770, TFAP4, LAMA5, TPPP3, PISD, ZNF559-ZNF177, HSBP1L1, CCDC149, ADCY4, YPEL2, FOXL2, OLFML2B, NR1H3, PRELID2, C20orf96, NCK1, GAS6, PLEKHA8P1,
RPL39L, CFD, DIAPH1, UQCC2, TPO, GP2, NEURL3, ULBP3, MTMR4, WNT9B, AGT, SPON1, TAB1, HOXA10-HOXA9, METTL21A, HARBI1, RNMT, RPIA, TRIM47, BGN, ZZZ3, PKHD1, TEX22, PSG1, TLR3,
APOB, BCL2L1, AFTPH, STK36, RBM12B-AS1, PPM1F, HEXB, GRIK2, NPHP3-ACAD11, HPGDS, ATP1B3, APRT, FRG1BP, EEF2, BBS10, KRIT1, PYGB, NPR1, MRGPRG-AS1, RPL22L1, CENPF, KCNA2, EIF2S3, MIR193A, ADAMTS10,
USP16, SMIM3, FOXO1, C3orf49, LAMC3, PRMT1, IL17REL, PPFIBP1, RPS20, HIRA, PAX9, RHEB, PRR34, CAPN7, CHAC2, UBL7, NDRG3, FCN3, SGSM3, PCOTH, DGCR5, TAS1R1, HEATR5A, KCND2, KRI1,
RAB39B, INTS14, SNAR-F, HDDC3, ANKS6, TBX21, TSPYL6, CIAO3, RIC1, GCG, NIP7, FBXL8, FAHD2A, ZNF487, CSF3, RPS14, AIFM2, ZNF266, FSD1L, SPOCK3, MKNK1, FBXO9, IER2, HDAC4, CCDC59,
LYPD1, MORN5, SPATA2, RTN4RL1, NLRP8, TRPV2, AADAT, ALG13, ECPAS, HOXA4, PITPNA, TSFM, GLYATL2, GRK5, SUN5, PRSS27, GDPD5, TOMM7, MGAT2, MRPS28, ST13, LOC284080, MIR618, MIR3529, WIF1,
ZNHIT1, C3orf18, REV1, DOCK9, HOXD10, WFDC9, OSR2, TTLL6, PARVA, GAK, NR4A1, CLDN6, F2RL1, NFASC, FAM229B, KCNQ4, F11R, DOC2GP, TNS3, VASH2, FOXN2, MAD2L2, SCN3B, SMARCD1, ACBD4,
SYNGAP1, ACBD5, CCL1, WDR5, PPP4R3B, TRIM67, FNDC1, SLC10A2, RAB3GAP2, ANO3, COX7A2L, EIF4ENIF1, MIR4505, SLURP1, NUDT4B, ARL6IP1, LINC03103, IARS1, ZNF702P, CEBPE, MYLK4, FADS1, NTMT1, CAPZA2, SH2D4A,
TRPC2, NEDD4L, SH3PXD2B, JKAMP, HCN2, POM121L2, CCL13, BECN1, CTBP2, NSUN4, PTMS, SYT1, RNF39, FUT9, ZNF133, ARMC5, SMPDL3A, CD46, NFS1, MSH6, CALCB, ITGA4, LOC645513, PIK3R1, BARHL2,
RND3, FAM76B, MARK2, TFDP1, HTR3B, PLSCR3, GDPGP1, SFXN2, STK39, FIGNL1, CCDC88A, AVIL, LOC100507501, MIR3128, TLE5, ANXA2R, IMMP2L, ENC1, LOC100130357, SEMA6A, GNG4, KY, F2R, TYW2, LRRTM4,
MIR3659, DYNLL1, MLST8, ANKRD46, RPL10L, GLOD4, USP47, TAF1C, GATA3, TRIOBP, RSL24D1, CUL9, ERO1B, OR2A14, SELL, TXNL4A, HAAO, NRGN, TBC1D2B, TUBGCP3, TNK1, PPP1CA, MIR4322, MINPP1, UBE2Z,
LSS, ITGA2, HOXC10, BIRC6, ADISSP, NCBP3, THRB, ASAP1-IT1, CTIF, SNTA1, TNR, ZBTB6, ANKRD52, MRGPRX4, KIF14, MYOG, MARCHF11, MPPED2, METAP1, VAV1, LINC00339, RABIF, RNF217-AS1, PDCD11, ATG12,
RSPH6A, FOXD3, TESK1, UBQLN4, TINF2, RBM10, UBTD1, SH3GL1, PHLDA3, TRIM5, KLF14, CRIPT, HSPA4L, POLR3G, TECTA, SMAP2, BEND3, KLHL15, UBE2O, ATP5MK, MYO1D, RPL26, DNAJC16, MIR3074, RALGPS2,
GSR, METTL2A, CHSY3, ZBTB2, FAM89B, MIR320B1, RMC1, AARSD1, SNORD36C, GBX1, NEURL1B, ZFP91, FYB2, TFAP2A, YBEY, RPS3A, ARFGEF2, LCN10, GAREM1, GDE1, MYOM3, H2AC20, GPR150, PMS2P4, SURF2,
AGRN, MEGF9, TSPAN12, MED12L, ANKRD53, STEAP1, SNORA84, EPHB4, TYSND1, RHOQ, FZD3, POLR2J, PCDHGA9, MZT2A, NUDT15, TRIM37, TMEM50B, RAB11FIP3, GMPS, HLX, PCBP1-AS1, CDCA8, ZNF813, PLEKHJ1, GNPTAB,
ZNF554, MKS1, EXOSC8, CCT6A3P, PRKCH, ARID2, MIR23A, LOXHD1, KRTAP3-1, SLC20A1, MIR23AHG, SCML2, TMEM123, ANGPTL5, NT5DC2, ZSWIM7, MIR638, YTHDF1, RRBP1, PMPCB, LOC648987, ATP8A2, FGF2, NEMF, RAB27A,
LZTS2, SLIT3, HROB, RTCB, VPS37D, ST6GALNAC5, FKBP10, CTR9, ABHD14A-ACY1, TUBGCP6, DTWD2, SNORD115-47, TSPAN2, LETM1, ALDH3A2, PLCB2, AMZ1, RPL10, ROBO2, TIGD1, ALDH1A2, LRR1, ADAMTS8, PCCA, FAM133B,
ZBTB47, DYNLT2, GRIN1, PDS5A, SCRIB, NDUFC1, TTLL11, ZNF853, CHCT1, TPI1, LINC00226, LPCAT3, MIR4740, ESYT1, CCNL1, MIR3940, VHLL, RBM12, TAF12, ZNF821, ABHD6, IL13, JMJD6, C9orf40, MIR3189,
SPRY4, PLCB1, SMG7, G3BP1, FMOD, ORAI1, SLC26A4, MBD3, C1QL4, DUSP28, ERMARD, FBXW5, GJC1, PPIA, GAB1, SLC12A9, CDC42BPG, KLC3, MTERF1, TRIM54, IKZF2, SGCZ, KIAA1328, AHCYL1, LOC644838,
LOC643339, PPP3R1, FAM171A1, PAIP2B, CDC37L1, TSNAXIP1, EPHB1, SMAD1, SLC35F1, B2M, UBXN1, ULK2, SLC31A2, HTR7P1, PLA2G7, TNFRSF18, DECR1, CACHD1, RNF139, DSEL, PSRC1, DKKL1, SMCO4, REXO1, SNORA13,
ZNF256, WRNIP1, PAQR8, LSM11, UCHL5, EEF2K, SPRY1, INPP5D, PHKG1, MRPS16, EIF4E2, TCERG1, VCF2, PGAM1, LOC441242, CDH22, ALKBH2, RPE, CYRIB, RAN, CITED1, NOXA1, TTC7A, ARHGAP40, HGFAC,
MIR937, PRDX5, MYO9B, STK25, SNX16, MIR1243, B3GALNT2, CD14, ATP6V0E2, NUDT3, TH, INTS15, KL, ZMAT3, SPRYD7, SPART-AS1, POGK, VIT, C2orf72, H2BC4, LRWD1, LOC440028, SEZ6L, SEC14L5, SNHG11,
SLC61A1, HSD17B6, GDF11, CARD9, NES, SCNM1, ANAPC2, CLVS2, STAG2, PRTFDC1, CENPA, MORN3, PCCB, LMNB2, ABCC5, MYOF, ZNF695, CMKLR1, GDF10, CEP350, TRMT112, PCDHB11, SNORA71D, TRIM29, TBC1D8,
FTSJ1, NASP, CMTM4, PSMA7, STARD8, PCGEM1, KCNJ8, CHRNA7, LOC100288748, FCHO2, FLNA, TUBGCP4, MTMR6, ZYX, KDM1A, TMEM184A, MIR3687-1, LRRC46, KMO, USH1G, SUSD2, GRIK3, RIPK4, ZNF354A, UCP1,
YTHDC2, ACSM1, SLC39A13, SH3GL3, RTN2, GAD1, BAD, ZNF517, MIRLET7I, TAF7, EHBP1L1, ARHGAP11B, RCCD1, TLL2, GOLPH3L, KIAA1217, UBP1, SRPK1, VTRNA2-1, ZC3HAV1L, NFKB1, LOC100128531, GSTZ1, TMC7, GAR1,
TMEM215, ZNF248, ASPHD1, MRS2, ABCE1, SPEG, KIF13A, SPATA6, PIGZ, GPR6, C8orf33, FAM86DP, ALOX12P2, CERCAM, SGTA, TMCO1, PSG10P, HSF4, LRAT, INSM1, SLC7A7, GLOD5, CBX6, RRP12, USP45,
CYREN, EHD1, H2AZ1, P4HA3, CD300LG, PRR14, PWP2, KIF26A, NOG, GAA, SYNGR1, TTC21B, STK38, P3H2, FLVCR1, SFTPA2, TRAPPC10, PAPSS2, LPA, PRPH, LNPEP, PHLDB3, SLC30A5, ADIPOR1, ANKRD20A11P,
LPXN, EFEMP2, SSH2, KPNA3, WDR27, SNORD83A, ADK, UBE2D1, CYSTM1, LIMD1, FGD6, SCN3A, EXO1, GATD1, RNF214, PSMG1, NLE1, ACY1, POU2F3, STK32B, HSD11B2, PHACTR4, C15orf61, TNNT3, DUSP16,
C3orf36, TWF2, MIR1252, CHSY1, POLR3E, GALNT13, MPND, TYRO3, EYA3, SPNS1, NUCKS1, IDUA, C11orf86, NCALD, KLHL8, MIR4291, SOCS3, LRRC59, EIF1B, MIR4521, TUBBP5, ARHGEF12, FOXL2NB, TMEM120A, SLC22A23,
PCDHB10, NOL7, UQCRC1, FAM117B, FDPS, VPS13A, OMP, RHBDL3, CT55, SUMO2, SERPINB8, NT5C1A, IKBKB, ITGB4, MIR4439, SH3GLB1, ELAPOR2, C7orf57, POC1A, RELCH, NEO1, AHCY, EIF2B4, ZNF627, ROBO4,
TIPARP, GPR35, PSMB7, PPARGC1B, ARHGAP27, AFDN, MAGI3, TMEM127, SPATA31E1, OR2C3, REL, PPOX, TTLL3, TNFRSF13C, KCNB2, LOC284009, MACROH2A2, GXYLT2, L3HYPDH, UBE2T, RDH5, CENPO, UQCR11, CD80, ERMP1,
VPS33A, SNORA6, SAG, NAA15, NPFFR2, COLCA1, APOL4, ICOSLG, EXOG, MAPK1, UPK3A, MIR4757, ANKRD20A2P, NUDT18, U2AF1, RASGRF2, TSLIG3C, MIR646HG, LOC100130950, NCAPD2, PFDN2, DIABLO, MED13, ZCCHC8, CFAP276,
SERPIND1, LRRC15, ELF5, PHLPP1, GDPD2, PDE11A, MIR93, POC1B-GALNT4, RALYL, MED23, GSTA2, NCKAP1, SLC6A8, SPATA13, LRRC10B, WDR41, SLC22A17, TMEM219, LHX4, DOP1A, FOXA2, BAALC-AS2, MIR4743, ABHD3, SLFN5,
PEX10, GRIN3B, FLVCR2, PRP4K, TP53I13, FAM78B, C14orf119, ELMOD2, VWA2, B4GALT4, ABHD4, SMPD2, GPR39, LOC150776, SLC35E2B, RAPGEF3, TAMM41, CDRT15P3, DIRAS2, PCDH15, APP, FBXO11, CR2, UBE2G2, CREB3L4,
FLT3LG, MATN1, EEIG2, C20orf203, LAMTOR1, PIR, SLC9A5, ST6GALNAC4, ETV1, ACP2, CCKBR, NAGK, OS9, PARL, GLCCI1, MIR141, CHRND, MIR762, GRIK4, CDK5RAP3, IRAK1BP1, ETV3L, SAMD11, SNHG7, PRKX,
MST1, SIK1, PDE3B, RGCC, PRDM4, SUPT3H, FBXL21P, HEATR1, RNU5D-1, SMYD2, PSG2, HERC6, TMEM116, MFF, RAD54L, HINT2, USP13, RTN4RL2, RRM2, BTBD1, GASK1B, CT45A6, CREBZF, SPRR2D, ZNF142,
B3GALT4, NDUFA8, PIN1, LOC100630923, GAB2, PDE8A, NTHL1, SLC9C1, MRPL58, PDGFA, ANKRD30BL, LOC154761, SLC2A8, CERS5, SMOC1, PMS2P5, MT3, THRAP3, MCIDAS, AEBP1, MRPL46, NR4A3, ICE2, GKAP1, RASGEF1B,
ZNF385D, FBXL14, GALK1, TMTC2, SP8, MIR3917, SPATA20, PRDM12, SLC27A3, ANKAR, ADAP1, QDPR, C2CD3, KLHDC8B, LRRC20, ABCC10, CADM2, DCLK3, STUM, ZNF786, CNOT7, ZNF34, LOC286189, MIR1247, TP53BP2,
INSL6, CBY2, LAMTOR5, ZEB2-AS1, WDHD1, SUGCT, SDHAF1, DMAP1, OTUD3, TRIM2, KCNH1, FBXO42, RIMS2, RO60, PIGU, EME2, VANGL1, INS-IGF2, AGAP1, GATB, NPY2R, HMCN1, CKB, NPNT, ASGR1,
P3H3, PDGFRA, TMEM51-AS1, KAT6B, FAM66D, ALDH1B1, FAM234A, DLK2, SMTNL2, HADHA, RNF7, WASHC5, SPTSSB, EZH1, SNAPC4, CABP2, SLC12A5, MED4, LRRC3, GTF2F1, FBXL16, MED13L, SYCE3, CHST13, ARF5,
NDC80, GUCY1A1, HS1BP3, PPP1R3B, ZNF781, FAM162A, METTL2B, LRP4, SUGT1, GSTP1, SPRYD4, CCDC142, ZBTB43, CREB5, CPLX2, REX1BD, EPB41L4A, CRYM, NUDT16L1, SLC4A8, FOXB1, ABHD8, GPR17, WDR54, RANGAP1,
CCDC124, ATP6V0D1, BTBD18, TRABD2A, LINC00475, GLMN, CD82, PRIMA1, HSD3B7, ADAMTS5, LRRC41, ITGA10, BRWD3, RANBP9, NPC1, P2RX4, CHRNB4, ANKRD39, MTMR3, PRKCD, ATXN7L2, TMOD4, HPCA, U2AF1L4, TSEN34,
JAG2, LEO1, LOC100630918, GATA2, IFI35, SCUBE2, ZIC2, COX18, THEM4, PPP1R12B, FBXO17, RFFL, DAGLA, HNRNPF, ACVR2A, CC2D2B, MARCKSL1, PLCL1, POLA1, MYBL1, DNER, DNAAF2, HOXC4, GNA14, KITLG,
SEMA3C, LPCAT4, NKD1, MYB, PCDH1, RAB11FIP4, OR10J3, NIPAL3, PRR11, SLC13A2, BRAF, PCDHA13, MIR3185, FBRS, MAST1, BACE1, PAIP2, INTS2, PSMD8, SLC12A6, PCDH7, SGSH, TMEFF1, PSG4, ACAD11,
CCNL2, MIR3130-2, ASAH1, MRPS34, SLC16A9, FAM167A, ZNF429, STRIP2, MTREX, EI24, ZNF737, MYBPHL, ATP8B3, WNT7A, FBXL2, POLI, FXYD5, CDKN2C, SYN2, CPNE8, ERCC5, CDON, DDX3X, TCEA2, SALL1,
SLC60A2, C8orf34, SMIM12, RASA4CP, ATP5MG, ADPGK, PRNT, BNIP2, ATOH1, CDS2, TUBG1, ANKRD44, MRPL12, KANK1, TREX1, MESP1, SGF29, STMP1, EPN3, NT5C, VEGFC, ACTR8, SNCA, PRSS56, ERICH3,
ZNF638, ADGRA1, RASL11A, TOX4, TMEM106C, BMP8B, PTGER1, RNF146, PLEKHA3, SNTG1, CDKN2A, MIR4633, KIF21A, NABP2, PRMT2IP, MIR3141, NME3, C1orf52, PCDHGB7, ABHD15, TATDN1, MIR3677, KMT5C, LOC391322, GRN,
MCF2L, MYH10, SORL1, STX10, MITD1, BCL11A, THSD7A, RRAD, FTSJ3, NMNAT2, SIK3, FHOD3, MIR760, PRR18, ZNF490, P4HTM, POMK, SF3A2, ELAPOR1, COL19A1, ARHGAP22, DOCK3, INPP4B, EDAR, NOCT,
H3C2, ZNF503-AS2, FOXC1, ITGB1BP1, AP3S1, RAB23, ZFAND4, PMS2P3, GLB1L3, USF1, TNFRSF12A, ETFDH, CCS, LINC00696, SYT12, UNC5C, RAP1GDS1, MRPS7, DCHS2, LINC00466, PITPNM1, RPL41, PLAGL1, TARS3, COXFA4L2
